Relations of Homo sapiens CTDSP2 in curated interaction databases, through Pathway Commons

CTDSP2 interacts with ABL1 (IntAct) [PMID 27229929]; AKT1 (BioGRID) [PMID 27229929]; ANKRD13A (IntAct/BioGRID) [PMID 26186194, 28514442, 33961781]; ANKRD13D (IntAct/BioGRID) [PMID 28514442, 33961781]; APEX1 (BioGRID) [PMID 28986522]; AR (IntAct/HPRD) [PMID 16724108]; ARF3 (BioGRID) [PMID 35844135]; ARL1 (BioGRID) [PMID 35844135]; ARL13B (BioGRID) [PMID 35844135]; ARL14 (BioGRID) [PMID 35844135]; ARL15 (BioGRID) [PMID 35844135]; ARL3 (BioGRID) [PMID 35844135]; ARL4C (BioGRID) [PMID 35844135]; ARL5A (BioGRID) [PMID 35844135]; ARL8A (BioGRID) [PMID 35844135]; ATP12A (BioGRID) [PMID 26186194]; ATP2B3 (IntAct/BioGRID) [PMID 26186194, 28514442, 33961781]; ATXN1 (HPRD) [PMID 16713569]; BSG (IntAct/BioGRID) [PMID 27880917]; CDCA3 (IntAct/BioGRID) [PMID 21516116, 25416956, 26186194, 27880917, 28514442, 32296183 and 1 more]; CFTR (IntAct) [PMID 36012204]; CSF1R (IntAct/BioGRID) [PMID 28065597]; CTDSP1 (IntAct/BioGRID) [PMID 26186194, 28514442, 33961781]; CTDSPL (BioGRID) [PMID 33961781]; CWC22 (IntAct/BioGRID) [PMID 26186194, 28514442, 33961781].
CTDSP2 interacts with DNAJA3 (IntAct/BioGRID) [PMID 27880917]; ENDOD1 (IntAct/BioGRID) [PMID 26186194, 28514442, 33961781]; EPHA1 (IntAct/BioGRID) [PMID 28065597]; EPHA3 (IntAct/BioGRID) [PMID 28065597]; GPA33 (BioGRID) [PMID 33961781]; HAX1 (IntAct/BioGRID) [PMID 27880917]; INSRR (IntAct/BioGRID) [PMID 28065597]; INTS6 (IntAct/BioGRID) [PMID 26186194, 28514442, 33961781]; KCNK3 (IntAct) [PMID 36012204]; LCN2 (IntAct/BioGRID) [PMID 32296183]; MAP7 (IntAct/BioGRID) [PMID 26186194, 28514442]; MAP7D1 (IntAct/BioGRID) [PMID 26186194, 28514442, 33961781]; MBP (BioGRID) [PMID 33961781]; MOV10 (BioGRID) [PMID 22658674]; N4BP3 (IntAct/BioGRID) [PMID 32296183]; NEK1 (IntAct/BioGRID) [PMID 28514442]; NEK4 (IntAct/BioGRID) [PMID 26186194, 28514442]; P4HA1 (IntAct/BioGRID) [PMID 27880917]; PLEKHH3 (BioGRID) [PMID 26186194, 33961781]; POLR2A (BioGRID) [PMID 12721286]; POM121 (IntAct/BioGRID) [PMID 26186194, 28514442, 33961781]; POM121C (BioGRID) [PMID 26186194, 28514442, 33961781]; PRR14 (IntAct/BioGRID) [PMID 26186194, 28514442, 33961781]; PTK7 (IntAct/BioGRID) [PMID 28065597]; RAB7A (BioGRID) [PMID 34432599].
CTDSP2 interacts with RIGI (BioGRID) [PMID 32513696]; RPS27L (IntAct/BioGRID) [PMID 27880917]; SETD1A (BioGRID) [PMID 26186194]; SFTPA1 (HPRD) [PMID 8663107]; SHMT2 (BioGRID) [PMID 22658674]; SLC25A20 (BioGRID) [PMID 26186194]; SLC25A4 (BioGRID) [PMID 33961781]; SMAD1 (IntAct/DIP) [PMID 16882717]; SNAI1 (BioGRID/HPRD) [PMID 19004823]; TBC1D4 (IntAct/BioGRID) [PMID 26186194, 28514442, 33961781]; TIMM50 (IntAct/BioGRID) [PMID 27880917]; TNIP2 (BioGRID) [PMID 27609421]; TOP3B (BioGRID) [PMID 35748872]; TUBA1A (BioGRID) [PMID 33961781]; TUBB6 (IntAct/BioGRID) [PMID 27880917]; TUBB8 (BioGRID) [PMID 33961781]; TYRO3 (IntAct/BioGRID) [PMID 28065597]; UBTF (IntAct/BioGRID) [PMID 26186194, 28514442, 33961781]; USP29 (BioGRID) [PMID 32973332]; VPS41 (BioGRID) [PMID 33961781]; ZC3H3 (IntAct/BioGRID) [PMID 26186194, 28514442, 33961781]; ZMYM6 (IntAct/BioGRID) [PMID 26186194, 28514442, 33961781].